establishment or maintenance of actin cytoskeleton polarity
Candida tropicalis MYA-3404, Gene Ontology annotations

Any cellular process that results in the specification, formation or maintenance of polarized actin-based cytoskeletal structures.

Identifier: GO:0030950
Parent terms: is a actin cytoskeleton organization; is a establishment or maintenance of cytoskeleton polarity
Aspect: biological process
Evidence codes: IEA electronic annotation

Genes annotated directly (1):
- AGE3 (Age3p): acts upstream of or within, IEA
